PRUNE2 (Homo sapiens): relations recorded in MSigDB transcription factor motif sets

PRUNE2 has its expression controlled by ALX1; CEBPG; FOXO4; SRF; TRAF4.